Organism: Homo sapiens
Source: DSigDB
Evidence: Therapeutic Target Database

Inhibitor (4):
- CHRNA4 (cholinergic receptor nicotinic alpha 4 subunit)
- CHRNB2 (cholinergic receptor nicotinic beta 2 subunit)
- CHRNB4 (cholinergic receptor nicotinic beta 4 subunit)
- SLC6A2 (solute carrier family 6 member 2)

Compound: CHEMBL1173274
